vesicle budding from membrane (GO:0006900)
Saccharomyces cerevisiae, YeastEnrichr library GO Biological Process 2018

Set type: genes annotated to a Gene Ontology biological process

Genes (12):
- SEC28 (coatomer subunit epsilon)
- VPS74 (Vps74p)
- DID4 (ESCRT-III subunit protein DID4)
- YPT1 (Rab family GTPase YPT1)
- SNF7 (ESCRT-III subunit protein SNF7)
- BRO1 (Bro1p)
- VPS24 (ESCRT-III subunit protein VPS24)
- DOA4 (ubiquitin-specific protease DOA4)
- SEC14 (phosphatidylinositol/phosphatidylcholine transfer protein SEC14)
- VPS20 (ESCRT-III subunit protein VPS20)
- DRS2 (aminophospholipid-translocating P4-type ATPase DRS2)
- VPS4 (AAA family ATPase VPS4)
